# ARID3B (AT-rich interaction domain 3B)

Organism: Homo sapiens
Source: ChEA3 tissue library, liver
Content: genes co-expressed with the factor in samples of this tissue

Co-expressed genes (300):
NLRP2, CLDN6, STX3, TMEM164, TYRO3, CASK, PARM1, F2RL1, NEU1, AFP, ZNF761, DUSP13B, FZD5, REEP1, TMC7, UBE2Q2, GRIP1, LHFPL2, SYTL5, SLC7A6, CAPN14, DAGLA, SMIM10L2A, SYT6, ESRP1,
ZNF614, SPINT1, MOSPD1, LL0XNC01-131B10.2, SPRING1, ALPK3, ST8SIA2, TNIK, GPC3, WDR1, LAMA1, IGSF3, RPRM, VAT1, TPM3P9, HOOK3, NR6A1, BRSK1, SALL4, NPC1, ASRGL1, ZNF702P, PACSIN2, PVR, HNRNPA1P27,
HIC2, MYO3A, TRIM71, TMEM108, SRSF12, CCDC183, GOLM1, RAB15, ATP9A, IGF2BP1, ZNF611, PLEKHH1, ARID3A, P2RY6, APBB1, SPINK1, ZNF813, CALM3, ZNF826P, TRPV6, AC104131.1, FLRT3, ZNF765, APLP2, RCC2P6,
SLC1A3, PGF, RAB3B, NEDD4L, AK4, VANGL2, IHH, TMEM185A, LRRC1, STK26, PKDCC, SACK1F, TRIM17, RIPOR2, RCAN3, SUCO, HS6ST2, OCLN, TFCP2L1, ZNF415, ZNF468, IGF2BP2, KPNA3, FNBP1L, COL4A6,
CDH2, BCORL1, ZNF28, XKRX, FIGNL2, TSPAN18, SBK1, LMTK3, ENTPD3, GFPT1, HYOU1, HEPH, HTR1E, SPMIP5, BIN1, TRIM6, OVOL1, BMP2, ZNF165, CTSV, P2RY4, FAM174B, SEMA6A, B4GALT6, ZNF93,
APOA4, FMOD, PRMT2IP, PAK6, ZNF816, MOB3B, MEIS3P2, RAB3D, SKP2, STXBP2, ZNF211, F11R, OSBPL2, ARRB1, MACIR, CDX2, ZNF626, MRPS6, TOP6BL, EDA, ABHD4, RCBTB1, KRAS, GAL3ST3, APELA,
ENTREP2, DUSP9, FAM219B, CYMP, ABCA7, MAGED4B, CIB2, ZNF525, YWHAZ, CCNJ, OFD1, RHOBTB2, THOC5, FYRD1, ARHGAP6, OTX2, FAM220CP, CNTN4, RAB3C, GRIP2, NSUN7, BNIP3P17, BEX4, RFX6, ZNF154,
ZG16, HSPA5, CD3D, LLGL1, B4GALT4, CTNS, PWWP3B, KHDRBS2, ZNF432, CCDC120, AC078899.3, FLNC, NCK2, PI4KAP2, LGI4, PAPSS1, MIER3, LARP4B, IWS1, PLXNA3, GTF3C2, PYGB, CLCN6, GATA5, RAB6B,
NECTIN2, TUBB2B, SLC7A7, CHRNA7, ZBTB40, CXCL17, XPR1, NRDC, OVOL2, VRTN, OOSP2, ZNF701, GGT3P, COL4A5, FLRT2, SELENOV, RP11-366M4.14, MAGED1, KCTD7, MDFI, PHF24, DOCK3, MFGE8, DUOXA1, ATXN7L3,
BATF3, NEFM, PITX2, RP5-1187M17.10, PRIMA1, TCEAL9, MAP3K9, ERVV-2, EIF2B2, ZMYM3, HSP90B1, USP11, C1QL2, GNAS, EGF, EPCAM, ZNF204P, SALL2, IGF2BP3, ZNF160, SLC35A2, SLC29A2, ARHGAP8, TMEFF1, GAS2L1P2,
DIPK1B, SLC25A36, SLC9A7, KDM6A, ADGRD1, HSPA12A, ZNF391, S100A13, MEX3C, IGDCC4, PSEN1, HAVCR1, CDH1, SUSD1, RP11-420K14.1, EBF4, DNASE1, AC012501.3, CCNJL, NMRK2, NAP1L4P1, CPE, GJA1, ACLY, TRNP1,
TMED9, SLC3A2, NT5C2, PTPRM, YTHDF1, CD24, CACHD1, SIPA1L1, ZNF549, ZNF711, DNMT3B, MAGED2, CDK16, CDC42EP3, PCED1B, PACS1, ZNF600, CTD-2331H12.8, CDKN1C, KDM5C, CDS1, DMRTC1B, HNRNPA1P64, AC226119.4, WIPF3
